lens induction in camera-type eye
Homo sapiens, Harmonizome dataset GO Biological Process Annotations

Signaling at short range between the head ectoderm and the optic vesicle that results in the head ectoderm forming a lens. (Gene Ontology, GO_0060235)

Link: http://amigo.geneontology.org/amigo/term/GO:0060235
Set type: biological process
Association: gene-biological process associations from curated gene annotations
Measurement: association by literature curation

Genes (7):
BMP4 HIPK1 HIPK2 POU2F1 SIX3 SOX2 TFAP2A
